Gene list: syk
Organism: Homo sapiens
Source: Harmonizome dataset Phosphosite Textmining Biological Term Annotations
Set type: biological term
Association: protein-biological term associations by occurrence of biological term in abstracts of publications describing phosphosite on protein
Measurement: association by text-mining
spleen tyrosine kinase. This gene encodes a member of the family of non-receptor type Tyr protein kinases. This protein is widely expressed in hematopoietic cells and is involved in coupling activated immunoreceptors to downstream signaling events that mediate diverse cellular responses, including proliferation, differentiation, and phagocytosis. It is thought to be a modulator of epithelial cell growth and a potential tumour suppressor in human breast carcinomas. Alternatively spliced transcript variants encoding different isoforms have been found for this gene. [provided by RefSeq, Mar 2010] (NCBI Entrez Gene Database, 6850)

Genes (69):
- WIPF1 (WAS/WASL interacting protein family member 1)
- PLCG1 (phospholipase C gamma 1)
- SRC (SRC proto-oncogene, non-receptor tyrosine kinase)
- PTPN6 (protein tyrosine phosphatase non-receptor type 6)
- FCRL4 (Fc receptor like 4)
- FCER1G (Fc epsilon receptor Ig)
- CLEC1B (C-type lectin domain family 1 member B)
- CD79A (CD79a molecule)
- GSK3B (glycogen synthase kinase 3 beta)
- SNCA (synuclein alpha)
- IRS1 (insulin receptor substrate 1)
- KLRF1 (killer cell lectin like receptor F1)
- NOS3 (nitric oxide synthase 3)
- MAP4K1 (mitogen-activated protein kinase kinase kinase kinase 1)
- ADK (adenosine kinase)
- DBNL (drebrin like)
- FCRL3 (Fc receptor like 3)
- HCLS1 (hematopoietic cell-specific Lyn substrate 1)
- RELA (RELA proto-oncogene, NF-kB subunit)
- ZAP70 (zeta chain of T cell receptor associated protein kinase 70)
- STAT5A (signal transducer and activator of transcription 5A)
- IKZF1 (IKAROS family zinc finger 1)
- CD19 (CD19 molecule)
- PRKCQ (protein kinase C theta)
- PIP5K1B (phosphatidylinositol-4-phosphate 5-kinase type 1 beta)
- NAGK (N-acetylglucosamine kinase)
- LAT (linker for activation of T cells)
- SWAP70 (switching B cell complex subunit SWAP70)
- FCGR2B (Fc gamma receptor IIb)
- WNK2 (WNK lysine deficient protein kinase 2)
- MAPK8 (mitogen-activated protein kinase 8)
- PECAM1 (platelet and endothelial cell adhesion molecule 1)
- PIK3AP1 (phosphoinositide-3-kinase adaptor protein 1)
- CD22 (CD22 molecule)
- MS4A2 (membrane spanning 4-domains A2)
- SIT1 (signaling threshold regulating transmembrane adaptor 1)
- PRKACA (protein kinase cAMP-activated catalytic subunit alpha)
- CREB1 (cAMP responsive element binding protein 1)
- SLC4A1 (solute carrier family 4 member 1 (Diego blood group))
- BLNK (B cell linker)
- CLTC (clathrin heavy chain)
- PLCG2 (phospholipase C gamma 2)
- ACVR1B (activin A receptor type 1B)
- NFKBIA (NFKB inhibitor alpha)
- MAPK3 (mitogen-activated protein kinase 3)
- FCGR2C (Fc gamma receptor IIc (gene/pseudogene))
- CBL (Cbl proto-oncogene)
- FCGR2A (Fc gamma receptor IIa)
- LCP2 (lymphocyte cytosolic protein 2)
- BTK (Bruton tyrosine kinase)
- P2RX6 (purinergic receptor P2X 6)
- RHBG (Rh family B glycoprotein)
- SHC1 (SHC adaptor protein 1)
- LAT2 (linker for activation of T cells family member 2)
- FGB (fibrinogen beta chain)
- SLAMF1 (signaling lymphocytic activation molecule family member 1)
- ITGB2 (integrin subunit beta 2)
- CFTR (CF transmembrane conductance regulator)
- MPIG6B (megakaryocyte and platelet inhibitory receptor G6b)
- SH3BP2 (SH3 domain binding protein 2)
- CARD9 (caspase recruitment domain family member 9)
- GCSAM (germinal center associated signaling and motility)
- PRKCA (protein kinase C alpha)
- CBLB (Cbl proto-oncogene B)
- MAPT (microtubule associated protein tau)
- SYK (spleen associated tyrosine kinase)
- PRKCB (protein kinase C beta)
- AKT1 (AKT serine/threonine kinase 1)
- MAPK1 (mitogen-activated protein kinase 1)
